# CHEMBL1774995

Organism: Homo sapiens
Source: Probes & Drugs

Targets (7):
- ADRA1A (adrenoceptor alpha 1A): biochemical pActivity 6.75
- ADRA1B (adrenoceptor alpha 1B): biochemical pActivity 7.6
- ADRA1D (adrenoceptor alpha 1D): biochemical pActivity 6.74
- DRD4 (dopamine receptor D4): biochemical pActivity 6.05
- HTR1A (5-hydroxytryptamine receptor 1A): biochemical pActivity 8.85; cellular pActivity 9.0
- HTR1B (5-hydroxytryptamine receptor 1B): biochemical pActivity 6.57
- HTR7 (5-hydroxytryptamine receptor 7): biochemical pActivity 7.3
